Measles virus strain AIK-C: curated Gene Ontology annotations
Source: UniProt-GOA
Evidence codes: IMP mutant phenotype; IPI physical interaction; ISS sequence or structural similarity

GTPase activity (molecular function, GO:0003924)
- L (RNA-directed RNA polymerase L): enables, ISS

protein binding (molecular function, GO:0005515)
- P/V/C (Protein C): enables, IPI with UniProtKB:Q60680 PMID:24269682

fusion of virus membrane with host plasma membrane (biological process, GO:0019064)
- M (Matrix protein): involved in, IMP PMID:17442724

host cell cytoplasm (cellular component, GO:0030430)
- N (Nucleoprotein): located in, ISS

host cell cytoplasmic vesicle (cellular component, GO:0044161)
- P/V/C: located in, ISS

host cell nucleus (cellular component, GO:0042025)
- N: located in, ISS
- P/V/C: located in, ISS

host cell plasma membrane (cellular component, GO:0020002)
- M: located in, ISS
